PMC6372626 F6
Homo sapiens, Enrichr library PFOCR Pathways 2023

Study: PMC6372626
Set type: genes read from a pathway figure of a published paper
Resource: https://pfocr.wikipathways.org/

Genes (17):
HRAS, FGFR3, ERBB2, KRAS, SOS1, PLCG2, ADGRG6, SRC, PXN, SOS2, FGF2, PLCG1, FGFR1, FRS2, MTOR, STAT3, HIF1A
